Organism: Gallus gallus
Source: Gene Ontology annotations
Aspect: biological process
Evidence codes: IMP mutant phenotype

Genes annotated directly (1):
- IHH (indian hedgehog): involved in, IMP PMID:10976986

Further genes annotated to more specific terms (2):
CTNNB1, TCF7L2

GO term: positive regulation of proteoglycan biosynthetic process
Any process that activates or increases the frequency, rate or extent of the chemical reactions and pathways resulting in the formation of proteoglycans, any glycoprotein in which the carbohydrate units are glycosaminoglycans.
Identifier: GO:1902730
Synonyms: positive regulation of proteoglycan anabolism; positive regulation of proteoglycan biosynthesis; positive regulation of proteoglycan formation; positive regulation of proteoglycan synthesis; up regulation of proteoglycan anabolism; up regulation of proteoglycan biosynthesis
Parent terms: is a positive regulation of glycoprotein biosynthetic process
Regulates: positively regulates proteoglycan biosynthetic process
Child terms with annotated genes: positive regulation of heparan sulfate proteoglycan biosynthetic process (2)
